# inositol-1,5-bisdiphosphate-2,3,4,6-tetrakisphosphate 5-diphosphatase activity

Organism: Aspergillus nidulans FGSC A4
Source: Gene Ontology annotations
Aspect: molecular function
Evidence codes: IEA electronic annotation

Catalysis of the reaction: 1,5-bisdiphospho-1D-myo-inositol 2,3,4,6-tetrakisphosphate + H2O = 1-diphospho-1D-myo-inositol 2,3,4,5,6-pentakisphosphate + phosphate + H+.

Genes annotated directly (1):
- ANIA_06251 (polyphosphatase DDP1): enables, IEA

Identifier: GO:0052847
Parent terms: is a inositol bisdiphosphate tetrakisphosphate diphosphatase activity
